# resistance to chemicals: increased (6-azauracil)

Organism: Saccharomyces cerevisiae S288C
Source: Saccharomyces Genome Database phenotype annotations

Genes whose perturbation gives this phenotype (25):
- CHD1 (chromatin-remodeling ATPase CHD1): reduction of function, systematic mutation set PMID:34663920
- CPA1 (carbamoyl-phosphate synthase (glutamine-hydrolyzing) CPA1): overexpression, classical genetics PMID:24124444
- DBF2 (serine/threonine-protein kinase DBF2): reduction of function, systematic mutation set PMID:34663920
- ECM22 (Ecm22p): reduction of function, systematic mutation set PMID:34663920
- HAM1 (nucleoside triphosphate pyrophosphohydrolase HAM1): overexpression, classical genetics PMID:24124444
- HOG1 (mitogen-activated protein kinase HOG1): reduction of function, systematic mutation set PMID:34663920
- IMD3 (IMP dehydrogenase IMD3): overexpression, classical genetics PMID:12016207
- IMD4 (IMP dehydrogenase IMD4): overexpression, classical genetics PMID:12016207
- LOG1 (Log1p): overexpression, classical genetics PMID:24124444
- MET18 (Met18p): null, classical genetics PMID:12016207
- MSN4 (stress-responsive transcriptional activator MSN4): reduction of function, systematic mutation set PMID:34663920
- NEW1 (New1p): reduction of function, systematic mutation set PMID:34663920
- NVJ2 (Nvj2p): reduction of function, systematic mutation set PMID:34663920
- RPB2 (DNA-directed RNA polymerase II core subunit RPB2): reduction of function, systematic mutation set PMID:34663920
- RPL19B (60S ribosomal protein eL19 RPL19B): reduction of function, systematic mutation set PMID:34663920
- RPS14A (40S ribosomal protein uS11 RPS14A): reduction of function, systematic mutation set PMID:34663920
- SCH9 (serine/threonine protein kinase SCH9): reduction of function, systematic mutation set PMID:34663920
- SDT1 (nucleotidase): overexpression, classical genetics PMID:11934891
- SET2 (histone methyltransferase SET2): null, classical genetics PMID:15798214
- SLA1 (cytoskeletal protein-binding protein SLA1): reduction of function, systematic mutation set PMID:34663920
- SNG1 (Sng1p): overexpression, classical genetics PMID:20424846
- SRL4 (Srl4p): null, classical genetics PMID:18337697
- STT4 (1-phosphatidylinositol 4-kinase STT4): conditional, classical genetics, permissive temperature PMID:10913179
- URA2 (bifunctional carbamoylphosphate synthetase/aspartate transcarbamylase): overexpression, classical genetics PMID:24124444
- VMA2 (H(+)-transporting V1 sector ATPase subunit B): reduction of function, systematic mutation set PMID:34663920

Parent terms: is a resistance to chemicals: increased
